# histone H3K9me/H3K9me2 demethylase activity

Organism: Canis lupus familiaris
Source: Gene Ontology annotations
Aspect: molecular function
Evidence codes: IEA electronic annotation

Catalysis of the removal of a methyl group from a di or a monomethyl-lysine residue at position 9 of the histone H3 protein. This is a dioxygenase reaction that is dependent on Fe(II) and 2-oxoglutarate.

Genes annotated directly: enables, IEA (6):
- PHF8 (PHD finger protein 8)
- KDM1A (lysine demethylase 1A)
- HR (HR lysine demethylase and nuclear receptor corepressor)
- KDM7A (lysine demethylase 7A)
- KDM3B (lysine demethylase 3B)
- KDM3A (lysine demethylase 3A)

Identifier: GO:0140683
Synonyms: histone H3-di/monomethyl-lysine-9 demethylase activity
Parent terms: is a 2-oxoglutarate-dependent dioxygenase activity; is a histone H3K9 demethylase activity
